ZNF420 (zinc finger protein 420)
Homo sapiens, ChEA3 tissue library, skin

Content: genes co-expressed with the factor in samples of this tissue

Co-expressed genes (300):
RP11-288C17.3, BECN2, ATP6V0E1P2, RP11-560A7.1, CTD-2138O14.1, CYP26C1, RPS10P2, C17orf78, AC002984.2, RP11-330C7.3, RP11-1109M24.7, NDUFA5P12, AC008065.1, RPL21P24, RP11-801G16.2, RP11-729L2.2, JTBP1, LYSMD3, SLC9B1P1, AC004074.4, GS1-124K5.9, UBQLNL, VDAC2P1, RP11-434D2.9, RP11-134K13.2,
SCN1A, STAC, CAMK2D, RWDD2A, ZNF286A, COX5BP2, RP11-113A11.3, RP11-624D20.1, AC005229.5, ICE2P2, ZSCAN5B, ZC3H10, RP11-156F23.2, DEFB109A, KARS1P2, RP11-1109M24.13, RP11-18B3.3, EXOC2, GRIK4, GNG10P1, KLHL28, IFIT6P, RP11-49K24.5, LPGAT1, RPL36AP45,
RP11-175G14.2, OR4X2, RPL31P47, FCF1P1, IQCF1, CNBD2, DCUN1D4, OR52H1, TSNAXIP1, POM121L10P, SLC25A6P1, RHOBTB3, ACVR2A, GLULP6, MTHFD2P7, RP4-777G9.1, AC097463.1, AC011530.4, CTC-209L16.1, RPL7P7, MS4A5, ZNF880, BTBD10P1, KIZ, TTC41P,
RPL12P7, RPSAP64, RP11-1084J3.1, SLC22A2, CHN1, BPHL, RP11-119F7.3, DHRS3, UTP15, TDGP1, RP11-707M1.1, AEBP2, PEX2, FIG4, IFT52, EIF2S3, RP11-157L3.11, CTD-3236F5.1, GTF2H1, VPS33A, AK6, DLD, RP11-362F19.2, STEAP2, KLF7P1,
PRPF39, CTAGE10P, HMGN2P28, AL590762.7, HSD17B2, ACTBP12, AC079741.2, RPL7AP56, RP11-686D22.6, RPL3P1, RPL17P17, ANXA2P3, ATG12, PTCHD4, MARCKS, AZI2, SLC35B3, CTD-2325K12.1, CCDC54, WDR93, RPL35AP32, RP11-677N16.1, ST20-MTHFS, KLHL10, ST13P15,
ING3, NACA2, PGAM3P, LSP1P3, ARRDC3, UBR2, UBE2L2, ZNF761, TPTE2P3, SPOP, ZNF260, AC068491.3, RP11-445O16.2, NBPF17P, NFYB, SMIM20, PIWIL3, RP11-490K7.1, RP11-62E14.2, CHP1, SNRPGP3, EMC2, EEF1B2P4, SLC39A11, EXOC5P1,
OR2H2, DPH3, RP11-146B14.1, ZBED8L, FRG1DP, ASB9P1, RUNX1T1, GTF2A2, SPACA3, ACTG1P11, ACTG1P2, RPL21P4, OMA1, CSNK1A1, FAM86FP, RP1-161C16.1, ZNF573, ZSCAN9, AASDHPPT, ZNF227, RP11-335F8.2, AASDH, RPL15, MTHFS, RP11-90H3.1,
TGDS, RP11-136H13.2, SLC9B1P2, RGS9BP, TAF1B, RBMS3, SDHD, RPL5P15, RANBP17, NPM1P33, RPL3P11, ZNF77, FBXO6, NPM1P39, RPS24P1, TLK1, RGS17P1, NTF3, RP11-345J4.6, CARMIL1, RP11-208P4.1, COPB1, LRRC37A6P, H3P12, EEF1A1P8,
BANF1P3, RP11-163G10.2, TMEM263, POGLUT1, WDR35, TAF9BP1, RPL7P50, AC011295.1, MED7, NPM1P34, NUCLEOLINP1, RP11-646I19.1, ACOXL, RP11-364P2.2, PABPC1P11, ATG4C, TRAPPC2P7, PTGES3L-AARSD1, RP11-64K7.1, MAP7D3, ATXN1, HDHD2, SRIP3, RP11-344P13.3, RPL7P44,
NREP, HCFC2, RP11-460E7.9, RP11-100N21.1, BNIP2, TRAF5, DDAH1, ARID5B, ADAM5, LYRM2, SAR1B, RP11-137L10.5, RP11-111F16.2, IFIT5, EIF3M, ZFX, BORCS7-ASMT, MIER1, EXOSC7, RPL24P8, CTTN, RBM22P1, AC013467.1, UFSP2, RPS24P16,
SNX18P7, RP11-793H13.12, ZFP37, RP11-467H10.1, ALS2, ZNF23, RP5-1142J19.2, RP5-1000K24.2, PIGF, EEF1A1P36, CEACAM4, FBXO8, SAMTOR, MORF4L1, NEK1, COG6, SEC22B, GPRASP2, ZNF602P, MTCO3P21, CYP3A43, TMSB4XP4, SEPTIN7, RPS3AP26, LACTB2,
RP11-553P9.1, ZNF709, RP11-175P19.2, RPS3AP53, CCDC150P1, C8orf76, TCEAL1, ABCC13, EYA3, RP11-364B6.2, GRIA3, TXLNA, AC006195.2, RP11-615I16.1, RPL13AP23, DCAF13, FAM114A2, TCEAL8, MRPL10, SLC41A2, RPL7, FNIP1, AK6P2, RP11-289I10.2, TRMT61B
